WBP2NL (Homo sapiens): relations recorded in curated interaction databases

WBP2NL interacts with ACTB (BioGRID) [PMID 33961781]; ACTR5 (IntAct/BioGRID) [PMID 26186194, 28514442, 33961781]; ANKRD40 (BioGRID) [PMID 33961781]; FMR1 (IntAct/BioGRID) [PMID 26186194, 28514442, 32296183, 33961781]; INO80C (IntAct/BioGRID) [PMID 26186194, 28514442, 33961781]; LAMP2 (IntAct) [PMID 32814053]; MAX (BioGRID) [PMID 33961781]; MGA (IntAct/BioGRID) [PMID 26186194, 28514442, 33961781]; OTUD4 (IntAct/BioGRID) [PMID 26186194, 28514442, 33961781]; PCGF6 (IntAct/BioGRID) [PMID 26186194, 28514442, 33961781]; TUBB8 (BioGRID) [PMID 33961781].